Transcription factor: CEBPB (CCAAT enhancer binding protein beta)
Species: Homo sapiens
Database: ChEA3 tissue library, prostate
Content: genes co-expressed with the factor in samples of this tissue

Co-expressed genes (300):
RELB, NFKB2, MAFG, TNFAIP2, IER5, UBALD2, TNIP1, IER3, SDC4, TRIP10, TPBG, CDKN2A, JOSD1, ZNF219, TNFRSF12A, TOR4A, TJP2, NAB2, INAFM1, BTG3, NFKBIE, MAFK, NIBAN2, RARG, SEMA4B,
CARD19, ERF, DEDD2, NTN4, CTB-60B18.22, MSLN, TICAM1, FOXE1, ICAM1, ANKRD9, AMOTL2, ARHGAP23, ELF4, MVD, SPNS2, TRADD, TNIP2, SFN, TYMP, SLC3A2, KIFC3, TRIM47, CTD-2105E13.6, ARL4D, TAP2,
FSTL3, XXBAC-BPG246D15.9, MISP, NTN1, AKR1B1, REXO1, AVPI1, CCDC71L, DPP9, ITPKA, CEBPD, SLC1A5, NKX2-8, LRRC8A, PLEKHF1, CYBA, OGFR, PROSER2, SQSTM1, LAMB3, MAPK7, AGPAT2, MICALL1, CDC42EP4, PPP1R18,
ZNF579, DAPK3, TRIP6, UBC, SBK3, C19orf33, HGS, ETS2, AJUBA, PIM3, GADD45A, ARRDC2, TUBB6, PXDC1, PPP1R15A, LOC440461, B4GALNT3, BCL3, RUSC2, TMEM259, INPP5E, PIM1, SMOX, PSORS1C2, RP11-443P15.2,
CH507-42P11.8, TBC1D2, CDC42EP1, FRMD8, SMAD3, CARD10, CIC, SHB, SCRN1, ITPR3, GTPBP2, PDLIM4, IER2, SBNO2, IL11, PLCD3, JDP2, PPARD, UGCG, SIRPA, BCL9L, OSMR, EHD2, MED15, CGB7,
TNFRSF1A, NTF4, RAB34, TTC7A, MELTF, FXYD7, DUOXA1, ZGPAT, INF2, DUSP5, BBC3, TMEFF1, NXN, NT5C, MGAT4B, TP53I13, LDLR, HAPLN3, RBM42, MYH9, RP1-85D24.1, CDKN2B, YWHAH, PPP1R13L, INPP1,
MINK1, TPD52L2, CAVIN1, AKIRIN2, ZNF787, KRT3, YBX2P1, CHMP1B, GRB7, DAB2IP, POLG, TAP1, SLC16A5, MSLNL, NKX2-1, TCIRG1, PDXK, BBLN, LAMA5, NDOR1, A4GALT, PTPRH, FHL2, CDK9, DBNDD2,
TEKTIP1, RBCK1, OSER1, ARL6IP6, ARHGEF1, IKBKG, ARPC1B, ALS2CL, ARHGEF18, PRSS22, ACTN4, LHB, ADAM8, GNA15, AHNAK2, CSNK1G2, RAPGEF1, TACSTD2, SLC25A28, NFKBIB, AGRN, TRAF2, CHRNB1, LGALS3, PDE4A,
RNF114, SIRT6, TFE3, SPHK1, BCAR1, SPINT2, UTS2R, TLNRD1, LRFN4, LIF, UBTD1, ABTB2, LYPD3, PFKP, THOC6, MST1R, HCG4B, METRNL, ZSWIM4, KRT10, CLIP4, FBXL19, RELA, IKBKGP1, AMN,
TRIM8, ST6GALNAC2, CTD-2319I12.3, GFPT2, LEMD2, NR1D1, PPP4C, MVP, OAT, NELFB, SLC75A1, LSR, RP11-736N17.11, GNL1, SACK1G, LY6E, CCDC85B, SCX, HLA-A, TPCN1, HOXD11, TRIM29, PI4K2A, CACTIN, MIGA2,
CDC34, ZFP36L1, AKAP17A, FDPS, KRT17P1, PTGES, R3HDM4, CAPN15, LRP10, MMP17, MMP14, PISD, CHST15, MAP3K10, IL15RA, KRT23, OSBPL3, CHAC1, DEFB1, ARF6, SPATA25, GIPC1, FOXD1, PHF19, GLIS2,
B3GNT8, SH3GL1, UCHL1, DTX2, ASPHD2, NFKBIA, HLA-C, PNPLA2, SDC1, PHLDA2, SIRT7, PTBP1, ZDHHC8, IFNGR2, STK24, S1PR4, TAX1BP3, NAGS, RAB11FIP5, RCAN1, IFFO2, NNMT, SMURF1, MED25, IRAK2
